Relations of Homo sapiens MT3 in curated interaction databases, through Pathway Commons

MT3 interacts with ACTB (BioGRID) [PMID 35503771]; ALDOA (BioGRID) [PMID 35503771]; ATF2 (BIND) [PMID 15546613]; E2F4 (BIND) [PMID 11799067, 15525513, 15782160]; ENO1 (BioGRID) [PMID 35503771]; ESR1 (BIND) [PMID 15345050]; H3-4 (BIND) [PMID 16025112]; JUN (BIND) [PMID 15546613]; MAX (BIND) [PMID 12808131]; MYC (BIND) [PMID 12808131]; MYH9 (BioGRID) [PMID 35503771]; POLR2A (BIND) [PMID 15899964]; RBL2 (BIND) [PMID 15525513]; SP1 (BIND) [PMID 3040262]; TAF1 (BIND) [PMID 12808131, 15899964, 15988478]; TERF2IP (IntAct/BioGRID) [PMID 21044950]; TFAP2A (BIND) [PMID 3040262]; TPM1 (BioGRID) [PMID 35503771]; TPM3 (BioGRID) [PMID 35503771]; TTR (IntAct/BioGRID) [PMID 20646067]; YBX1 (BIND) [PMID 15750632]; ZEB1 (BIND) [PMID 15674322].